Organism: Mus musculus
Source: Enrichr library MGI Mammalian Phenotype Level 4 2024
Set type: genes associated with a phenotype
Resource: http://www.informatics.jax.org/

Genes (11):
Pkd1, Vti1b, Pkhd1, Mitf, Ucp2, Rpgrip1l, Mks1, MORC2, Xylt2, Pkd2, Cys1

Gene list: Liver Cyst MP:0003327
